Transcription factor: LEF1 (lymphoid enhancer binding factor 1)
Organism: Homo sapiens
Source: TFLink, small- and large-scale evidence (part 1 of 2)

Targets (7168):
AAAS, AACS, AADAT, AAK1, AAMDC, AAMP, AANAT, AARD, AARS1, AARSD1, AASDH, AASDHPPT, AATF, ABAT, ABCA2, ABCA3, ABCA5, ABCA7, ABCB10, ABCB7, ABCB9, ABCC3, ABCC4, ABCC5, ABCD4,
ABCF1, ABCF2, ABCF3, ABCG4, ABHD12, ABHD14A, ABHD14A-ACY1, ABHD14B, ABHD16A, ABHD17A, ABHD17B, ABHD17C, ABHD18, ABHD2, ABHD5, ABHD6, ABHD8, ABI1, ABI2, ABLIM2, ABR, ABRAXAS1, ABTB1, ABTB3, ACAA1,
ACAA2, ACACA, ACACB, ACAD10, ACAD9, ACADL, ACADS, ACADSB, ACAP2, ACAP3, ACBD3, ACBD4, ACBD5, ACBD7, ACCS, ACD, ACER3, ACIN1, ACLY, ACO1, ACO2, ACOT11, ACOT7, ACOT8, ACOT9,
ACP1, ACP2, ACP5, ACP6, ACRBP, ACSF3, ACSL3, ACSL6, ACSM1, ACSM3, ACSS2, ACSS3, ACTB, ACTG1, ACTMAP, ACTN1, ACTN3, ACTN4, ACTR2, ACTR3, ACVR1, ACVR1C, ACVR2A, ACY1, ACYP2,
ADA, ADAD1, ADAM10, ADAM12, ADAM15, ADAM17, ADAM2, ADAM23, ADAM9, ADAMTS1, ADAMTS15, ADAMTS17, ADAMTS2, ADAMTS3, ADAMTS6, ADAMTSL5, ADAP1, ADAP2, ADARB2, ADAT1, ADAT3, ADCK2, ADCK5, ADCY6, ADCY7,
ADD1, ADD3, ADGB, ADGRA3, ADGRE3, ADGRF3, ADGRG1, ADGRG3, ADGRG7, ADGRL1, ADH5, ADI1, ADIPOR1, ADISSP, ADK, ADM, ADM2, ADORA2A, ADPGK, ADRA1A, ADRA1D, ADRA2B, ADRM1, ADSS1, ADSS2,
ADTRP, AEN, AFAP1, AFF1, AFG1L, AFG2B, AFG3L2, AFMID, AFP, AFTPH, AGAP1, AGAP3, AGBL5, AGFG2, AGK, AGL, AGO1, AGO2, AGO3, AGO4, AGPAT1, AGPAT2, AGPAT5, AGTPBP1, AGTR1,
AGTRAP, AHCTF1, AHCYL1, AHCYL2, AHDC1, AHI1, AHNAK, AHNAK2, AHR, AHSA2P, AIDA, AIG1, AIRIM, AK2, AK4, AK7, AKAP1, AKAP10, AKAP17A, AKAP19, AKAP7, AKAP8, AKAP9, AKIP1, AKIRIN1,
AKIRIN2, AKNAD1, AKR1A1, AKR7A2, AKT1S1, AKT2, AKT3, AKTIP, ALAD, ALAS1, ALCAM, ALDH18A1, ALDH1A2, ALDH1B1, ALDH1L2, ALDH3A2, ALDOA, ALDOC, ALG1, ALG10B, ALG11, ALG12, ALG2, ALG6, ALG9,
ALK, ALKAL1, ALKBH3, ALKBH4, ALKBH5, ALKBH6, ALKBH7, ALKBH8, ALMS1, ALS2, ALX4, ALYREF, AMBRA1, AMER3, AMFR, AMIGO1, AMIGO2, AMMECR1, AMOTL1, AMOTL2, AMPD3, AMZ2, ANAPC10, ANAPC11, ANAPC16,
ANAPC2, ANAPC7, ANG, ANGEL2, ANGPT1, ANGPTL6, ANK2, ANKAR, ANKDD1A, ANKEF1, ANKFY1, ANKH, ANKLE2, ANKMY1, ANKMY2, ANKRD10, ANKRD12, ANKRD13B, ANKRD13C, ANKRD13C-DT, ANKRD16, ANKRD17, ANKRD18A, ANKRD2, ANKRD23,
ANKRD24, ANKRD26, ANKRD34B, ANKRD36, ANKRD36B, ANKRD37, ANKRD39, ANKRD40, ANKRD45, ANKRD46, ANKRD50, ANKRD52, ANKRD54, ANKRD6, ANKS1B, ANKS3, ANKS6, ANLN, ANO10, ANO7, ANO8, ANP32A, ANP32B, ANPEP, ANTKMT,
ANTXR2, ANXA1, ANXA2, ANXA4, ANXA5, AOPEP, AP1AR, AP1B1, AP1G1, AP1G2, AP1M1, AP1M2, AP1S1, AP2A1, AP2M1, AP2S1, AP3B2, AP3D1, AP3M1, AP3M2, AP3S1, AP4B1, AP4E1, AP4M1, AP4S1,
AP5M1, AP5S1, AP5Z1, APAF1, APBA3, APBB2, APBB3, APCDD1, APH1A, APH1B, API5, APLP1, APLP2, APOBEC3C, APOBEC3D, APOL3, APOLD1, APP, APRT, APTX, AQP10, AQP11, AR, ARAP1, ARAP2,
ARC, ARF1, ARF4, ARF5, ARF6, ARFGAP2, ARFGAP3, ARFGEF2, ARFRP1, ARG2, ARGLU1, ARHGAP1, ARHGAP11B, ARHGAP12, ARHGAP17, ARHGAP20, ARHGAP21, ARHGAP22, ARHGAP24, ARHGAP26, ARHGAP27, ARHGAP28, ARHGAP32, ARHGAP33, ARHGAP4,
ARHGAP40, ARHGAP45, ARHGAP5, ARHGDIA, ARHGEF1, ARHGEF10, ARHGEF11, ARHGEF12, ARHGEF16, ARHGEF2, ARHGEF28, ARHGEF37, ARHGEF4, ARID1A, ARID1B, ARID3A, ARID4B, ARIH1, ARK2N, ARL14, ARL15, ARL16, ARL2BP, ARL4A, ARL5A,
ARL6IP1, ARL6IP6, ARL8A, ARL8B, ARMC1, ARMC10, ARMC5, ARMC7, ARMC8, ARMH1, ARMH3, ARNT, ARPC1A, ARPC1B, ARPC3, ARPC4, ARPC4-TTLL3, ARPC5, ARPC5L, ARPIN, ARPIN-AP3S2, ARPP19, ARRB2, ARRDC1, ARRDC2,
ARRDC3, ARRDC4, ARSA, ARSG, ARV1, ARVCF, ASAH1, ASAP1, ASAP2, ASB13, ASB3, ASB6, ASB7, ASB8, ASCC1, ASCC2, ASCL5, ASDURF, ASF1A, ASH1L, ASH2L, ASIC1, ASIC4, ASL, ASMTL,
ASNSD1, ASPH, ASPHD2, ASPSCR1, ASTN2, ASXL1, ASXL2, ASXL3, ATAD1, ATAD2, ATAD2B, ATAD3B, ATAD5, ATAT1, ATE1, ATF1, ATF3, ATF4, ATF5, ATF6B, ATF7, ATF7-NPFF, ATF7IP, ATG10, ATG101,
ATG12, ATG16L1, ATG16L2, ATG2A, ATG3, ATG4D, ATG7, ATG9B, ATIC, ATL1, ATL3, ATOSA, ATOSB, ATOX1, ATP10B, ATP11A, ATP11B, ATP13A1, ATP13A2, ATP13A3, ATP1B1, ATP2A2, ATP2B1, ATP2B4, ATP2C2,
ATP5F1A, ATP5F1B, ATP5F1C, ATP5F1E, ATP5MC2, ATP5MC3, ATP5ME, ATP5MJ, ATP5PB, ATP6V0A1, ATP6V0A2, ATP6V0C, ATP6V0D1, ATP6V0E1, ATP6V1B2, ATP6V1D, ATP6V1F, ATP7B, ATP8A2, ATP8B1, ATP8B3, ATP9B, ATPAF1, ATPAF2, ATR,
ATRAID, ATRIP, ATXN1, ATXN1L, ATXN2, ATXN7L1, ATXN7L2, ATXN7L3, AUH, AUNIP, AUP1, AURKA, AURKAIP1, AVL9, AVPI1, AXIN1, AXIN2, AXL, AZI2, AZIN1, AZIN2, B3GALNT2, B3GALT4, B3GALT6, B3GAT2,
B3GAT3, B3GNT2, B3GNT4, B3GNT8, B4GALNT1, B4GALNT3, B4GALT1, B4GALT6, B9D1, BABAM1, BACE2, BACH1, BAD, BAG1, BAIAP2, BAIAP2L1, BAIAP3, BAK1, BAMBI, BANF1, BANP, BAP1, BAP18, BARD1, BARHL1,
BAX, BAZ1A, BAZ1B, BBC3, BBIP1, BBOF1, BBS10, BBS12, BBS7, BBX, BCAP29, BCAR1, BCAR3, BCAS2, BCAS3, BCAS4, BCAT1, BCAT2, BCCIP, BCKDHA, BCKDHB, BCKDK, BCL10, BCL2, BCL2L1,
BCL2L11, BCL2L12, BCL3, BCL6, BCL7A, BCL7B, BCL7C, BCL9, BCL9L, BCLAF1, BCLAF3, BCR, BDH1, BDNF, BECN1, BEND3, BEND6, BEND7, BEST1, BET1L, BFSP1, BHLHE40, BICD1, BICD2, BICDL1,
BICRA, BIN1, BIRC2, BIRC5, BIVM, BKGD, BLMH, BLOC1S1, BLOC1S4, BLOC1S6, BLTP2, BLVRB, BMAL1, BMF, BMP4, BMPR1A, BMPR2, BMS1, BNIP3, BNIP3L, BOC, BOD1, BOLA3, BOP1, BORA,
BORCS8, BPNT2, BPTF, BRAP, BRCA1, BRCC3, BRD2, BRD3, BRD3OS, BRD7, BRD8, BRD9, BRF1, BRF2, BRI3, BRI3BP, BRIX1, BRME1, BRMS1L, BROX, BRPF1, BRPF3, BRSK2, BRWD1, BSCL2,
BSDC1, BSG, BSN, BSPRY, BST2, BTAF1, BTBD1, BTBD19, BTBD2, BTBD3, BTBD7, BTD, BTG1, BTG2, BTG3, BTG4, BTK, BTN2A1, BTN3A2, BTRC, BUB3, BUD13, BZW1, BZW2, C11orf21,
C11orf24, C11orf68, C11orf71, C11orf91, C11orf96, C11orf98, C12orf60, C12orf76, C14orf119, C14orf132, C14orf93, C15orf61, C16orf86, C16orf95, C17orf100, C17orf58, C17orf75, C18orf32, C19orf12, C19orf25, C19orf38, C19orf44, C19orf47, C19orf48P, C19orf53,
C19orf73, C19orf81, C1GALT1, C1orf159, C1orf21, C1orf35, C1orf50, C1orf53, C1orf74, C1QL1, C1QL4, C1QTNF6, C2, C21orf58, C21orf91, C22orf23, C2CD3, C2CD4A, C2orf15, C2orf42, C2orf69, C3orf80, C3orf86P, C4orf36, C5orf15,
C5orf22, C5orf24, C6orf120, C6orf141, C6orf52, C6orf89, C7orf25, C8orf44, C8orf58, C8orf76, C8orf82, C9orf78, C9orf85, CA1, CA11, CA12, CA2, CAB39L, CABLES2, CACNA1D, CACNA2D4, CACNB2, CACTIN, CACUL1, CAD,
CADM1, CALCOCO1, CALCOCO2, CALM1, CALM2, CALM3, CALML4, CALR3, CALU, CAMK2D, CAMKK2, CAMKMT, CAMSAP1, CAMSAP2, CAMTA1, CAMTA2, CAND1, CANX, CAP1, CAPN1, CAPN10, CAPN15, CAPN2, CAPN5, CAPN7,
CAPRIN1, CAPRIN2, CAPS2, CAPZA1, CAPZA2, CAPZB, CARD19, CARD6, CARD8, CARM1, CARMIL1, CARNMT1, CARS1, CARS2, CASD1, CASP3, CASP4, CASP7, CASP9, CASR, CASS4, CAST, CASTOR1, CASTOR3P, CASZ1,
CAT, CATSPERD, CBFA2T2, CBFB, CBLB, CBLC, CBLL1, CBLN1, CBLN3, CBR4, CBX1, CBX3, CBX4, CBX5, CBX6, CBX7, CBX8, CC2D1A, CC2D1B, CC2D2A, CCAR1, CCDC102B, CCDC106, CCDC107, CCDC12,
CCDC125, CCDC126, CCDC127, CCDC134, CCDC144NL, CCDC148, CCDC150, CCDC157, CCDC159, CCDC169, CCDC170, CCDC171, CCDC174, CCDC178, CCDC181, CCDC186, CCDC192, CCDC24, CCDC25, CCDC32, CCDC33, CCDC43, CCDC47, CCDC69, CCDC7,
CCDC82, CCDC85C, CCDC87, CCDC88C, CCDC9, CCDC91, CCDC97, CCDC9B, CCHCR1, CCL7, CCM2, CCN2, CCND1, CCND3, CCNE1, CCNE2, CCNF, CCNG2, CCNH, CCNI2, CCNJ, CCNJL, CCNK, CCNL1, CCNL2,
CCNO, CCNY, CCNYL1, CCP110, CCR5, CCS, CCSAP, CCSER2, CCT2, CCT3, CCT4, CCT6A, CCT7, CD164, CD1D, CD22, CD276, CD2AP, CD2BP2, CD37, CD46, CD53, CD55, CD58, CD72,
CD79B, CD82, CD8A, CD99, CD99L2, CDC14A, CDC14B, CDC20, CDC23, CDC25A, CDC25B, CDC25C, CDC27, CDC34, CDC37, CDC37L1, CDC40, CDC42, CDC42BPA, CDC42BPB, CDC42BPG, CDC42EP2, CDC42EP3, CDC42EP4, CDC42SE1,
CDC45, CDC50A, CDC6, CDC73, CDCA2, CDCA3, CDCA4, CDCA5, CDCA7, CDCA7L, CDCA8, CDCP1, CDH11, CDH15, CDH2, CDH24, CDHR3, CDIPT, CDK1, CDK10, CDK11A, CDK11B, CDK12, CDK13, CDK16,
CDK17, CDK18, CDK19, CDK2AP1, CDK2AP2, CDK4, CDK5, CDK5RAP1, CDK5RAP2, CDK5RAP3, CDK6, CDK8, CDKL5, CDKN1A, CDKN1B, CDKN2A, CDKN2AIP, CDKN2B, CDKN2C, CDKN2D, CDKN3, CDNF, CDON, CDPF1, CDR2,
CDR2L, CDS2, CDT1, CDV3, CDX1, CDYL, CDYL2, CEBPA, CEBPG, CELF1, CELF2, CELF3, CELSR3, CEMIP, CEMIP2, CEMP1, CENPA, CENPB, CENPBD1P, CENPF, CENPH, CENPL, CENPO, CENPT, CENPU,
CENPV, CENPX, CEP104, CEP112, CEP131, CEP152, CEP164, CEP170, CEP19, CEP20, CEP250, CEP290, CEP295, CEP350, CEP41, CEP43, CEP44, CEP55, CEP57, CEP70, CEP72, CEP76, CEP78, CEP83, CEP89,
CER1, CERCAM, CERKL, CERS4, CERS5, CETN2, CETN3, CFAP107, CFAP184, CFAP20, CFAP210, CFAP418, CFAP43, CFAP45, CFAP54, CFAP57, CFAP68, CFAP70, CFAP96, CFAP97, CFDP1, CGB1, CGB7, CGNL1, CGRRF1,
CHAC1, CHAF1A, CHAMP1, CHCHD1, CHCHD3, CHCHD4, CHCHD6, CHCHD7, CHCT1, CHD1L, CHD2, CHD6, CHD7, CHD9, CHDH, CHEK1, CHFR, CHGA, CHIC2, CHID1, CHIT1, CHKA, CHKB, CHKB-CPT1B, CHLSN,
CHML, CHMP2A, CHMP3, CHMP4B, CHMP5, CHMP7, CHN1, CHN2, CHPF, CHPT1, CHRAC1, CHRD, CHRDL2, CHRM3, CHRNB2, CHST10, CHST12, CHST3, CHSY1, CHTF18, CIAO1, CIAO2A, CIB1, CIB2, CIC,
CILP, CIMIP6, CINP, CIP2A, CIPC, CIRBP, CIRSR, CISD2, CISD3, CISH, CITED2, CITED4, CKAP2, CKAP2L, CKAP4, CKAP5, CKLF, CKLF-CMTM1, CKS1B, CKS2, CLASP2, CLASRP, CLBA1, CLCN6, CLCN7,
CLDN1, CLDN12, CLDN16, CLDN2, CLDN6, CLDN7, CLDND1, CLEC16A, CLEC2D, CLIC1, CLIC4, CLINT1, CLIP1, CLIP3, CLK2, CLK3, CLK4, CLMB, CLN3, CLN5, CLN8, CLOCK, CLP1, CLPB, CLPSL2,
CLPTM1, CLPTM1L, CLTB, CLTC, CLU, CLUH, CMBL, CMC1, CMIP, CMPK2, CMSS1, CMTM4, CMTR1, CMTR2, CNBD2, CNDP2, CNEP1R1, CNGA1, CNGA4, CNIH1, CNIH2, CNIH3, CNIH4, CNKSR1, CNKSR3,
CNN2, CNNM2, CNNM3, CNNM4, CNOT1, CNOT10, CNOT12, CNOT3, CNOT6, CNOT7, CNP, CNPY4, CNR1, CNTN3, CNTN4, CNTNAP2, CNTRL, CNTROB, COA4, COA5, COA7, COBL, COBLL1, COCH, COG2,
COG8, COIL, COL13A1, COL1A1, COL1A2, COL23A1, COL4A2, COL5A1, COL9A3, COLEC11, COLGALT1, COMMD1, COMMD2, COMMD3, COMMD3-BMI1, COMMD4, COMMD7, COMMD9, COPB2, COPE, COPG2, COPRS, COPS2, COPS4, COPS5,
COPS6, COPS7A, COPS7B, COPS8, COPS9, COPZ1, COQ10B, COQ2, COQ7, COQ8A, CORO1C, CORO7, COTL1, COX14, COX18, COX20, COX4I1, COX5A, COX5B, COX6A1, COX6B1, COX7A2L, COX7C, COX8A, COXFA4,
CP, CPAP, CPD, CPE, CPEB2, CPEB3, CPEB4, CPLANE1, CPLANE2, CPM, CPNE2, CPNE3, CPOX, CPPED1, CPQ, CPSF1, CPSF3, CPSF6, CPT1A, CPT2, CPTP, CR2, CRACDL, CRAMP1, CRAT,
CREB1, CREB3, CREB3L1, CREB5, CREBBP, CREBRF, CREG1, CRELD2, CREM, CRIPAK, CRIPT, CRIPTO, CRISP2, CRISPLD2, CRK, CRKL, CRLF3, CRLS1, CRMP1, CROCC, CRPPA, CRTAP, CRTC1, CRY1, CRY2,
CRYBG1, CRYBG2, CRYBG3, CRYZL1, CS, CSAD, CSDE1, CSE1L, CSGALNACT2, CSK, CSKMT, CSMD1, CSNK1A1, CSNK1E, CSNK1G1, CSNK1G3, CSNK2A2, CSPP1, CSRNP2, CSRP1, CSTF1, CSTF3, CT62, CTBP1, CTBS,
CTCF, CTDNEP1, CTDP1, CTDSP1, CTDSP2, CTIF, CTLA4, CTNNA1, CTNNAL1, CTNNB1, CTNNBIP1, CTNNBL1, CTNND1, CTNND2, CTNS, CTR9, CTSA, CTSB, CTSV, CTTN, CTTNBP2, CTTNBP2NL, CTU1, CTU2, CUEDC2,
CUL3, CUL4A, CUL5, CUL7, CUTA, CUZD1, CWC22, CWF19L1, CXCL8, CXorf38, CXXC4, CYB561A3, CYB561D2, CYB5B, CYB5D2, CYB5R1, CYB5R4, CYB5R5, CYBC1, CYC1, CYFIP1, CYFIP2, CYLD, CYP27A1, CYP27C1,
CYP2R1, CYP2U1, CYP46A1, CYP51A1, CYREN, CYRIB, CYSTM1, CYTH1, CYTH2, CYTH3, CZIB, D2HGDH, DAB2IP, DACT3, DAD1, DAG1, DAGLB, DAOA, DAP, DAP3, DAPK1, DARS2, DAXX, DAZAP1, DBF4,
DBN1, DBNDD1, DBNDD2, DBNL, DBP, DBR1, DCAF1, DCAF10, DCAF11, DCAF13, DCAF15, DCAF16, DCAF17, DCAF6, DCAF7, DCAF8, DCAKD, DCBLD1, DCBLD2, DCK, DCLK1, DCLRE1A, DCLRE1B, DCP1A, DCP2,
DCPH1, DCT, DCTD, DCTN1, DCTN2, DCTN3, DCTN4, DCTPP1, DCUN1D2, DCUN1D4, DDA1, DDB1, DDB2, DDHD1, DDHD2, DDI2, DDIT3, DDIT4, DDOST, DDRGK1, DDX10, DDX17, DDX18, DDX19A, DDX19B,
DDX25, DDX27, DDX31, DDX39A, DDX39B, DDX3X, DDX41, DDX42, DDX47, DDX49, DDX50, DDX51, DDX52, DDX54, DDX55, DDX59, DEAF1, DECR2, DEDD2, DEF8, DEGS1, DEK, DENND1A, DENND1B, DENND2A,
DENND2B, DENND3, DENND4A, DENND4B, DENND4C, DENND5B, DENND6A, DENND6B, DEPDC1, DEPDC5, DEPDC7, DEPP1, DEPTOR, DERL2, DESI1, DESI2, DEXI, DFFA, DFFB, DGAT1, DGCR2, DGCR6L, DGCR8, DGKA, DGKD,
DGKH, DGKQ, DGLUCY, DGUOK, DHCR7, DHDDS, DHDH, DHFR, DHODH, DHRS1, DHRS11, DHRS12, DHRS13, DHRS3, DHRS4L2, DHRSX, DHTKD1, DHX15, DHX16, DHX30, DHX32, DHX33, DHX34, DHX35, DHX36,
DHX57, DHX8, DHX9, DIABLO, DIAPH1, DIAPH3, DICER1, DIDO1, DIMT1, DIO3, DIP2A, DIPK1A, DIPK1B, DIS3L2, DISP1, DISP2, DISP3, DIXDC1, DKK1, DKK3, DKK4, DLC1, DLD, DLG1, DLG2,
DLG3, DLGAP2, DLGAP4, DLL1, DLST, DLX1, DLX3, DLX4, DMAC2, DMAC2L, DMGDH, DMKN, DMPK, DMRTA1, DMTF1, DMTN, DMWD, DMXL1, DMXL2, DNAAF1, DNAAF10, DNAAF11, DNAAF19, DNAAF3, DNAAF5,
DNAAF6, DNAAF8, DNAH10, DNAH14, DNAH2, DNAI1, DNAI4, DNAJA1, DNAJA2, DNAJA3, DNAJB1, DNAJB11, DNAJB2, DNAJB4, DNAJB5, DNAJB6, DNAJB9, DNAJC10, DNAJC11, DNAJC14, DNAJC16, DNAJC19, DNAJC21, DNAJC24, DNAJC3,
DNAJC4, DNAJC5, DNAJC7, DNAJC8, DNAL4, DNASE1, DNASE1L1, DNHD1, DNLZ, DNM1, DNM1L, DNM2, DNMBP, DNMT1, DNMT3A, DNMT3B, DOCK4, DOCK5, DOCK7, DOCK8, DOCK9, DOHH, DOK1, DOLPP1, DOP1A,
DOP1B, DOT1L, DPH1, DPH3, DPH6, DPH7, DPM3, DPP10, DPP7, DPP8, DPP9, DPPA4, DPY19L3, DPY19L4, DPYSL2, DPYSL3, DR1, DRAM1, DRAP1, DRC12, DRC3, DRC4, DRC9, DRD1, DRG1,
DRG2, DROSHA, DSC2, DSE, DSEL, DSG2, DSG4, DSN1, DSP, DST, DSTN, DSTYK, DTD2, DTL, DTNA, DTNB, DTNBP1, DTWD1, DTWD2, DTYMK, DUOX1, DUOXA1, DUS2, DUS3L, DUSP1,
DUSP10, DUSP11, DUSP15, DUSP16, DUSP18, DUSP19, DUSP23, DUSP26, DUSP3, DUSP4, DUSP5, DUSP6, DUSP7, DVL2, DVL3, DYNC1H1, DYNC1LI1, DYNC1LI2, DYNC2I1, DYNC2I2, DYNLL1, DYNLL2, DYNLT1, DYNLT2, DYNLT2B,
DYRK1A, DYRK3, DYSF, DZANK1, DZIP3, E2F1, E2F3, E2F4, E2F5, E2F7, E2F8, E4F1, EAF2, EARS2, EBF1, EBF2, EBF4, ECD, ECE1, ECE2, ECH1, ECHDC2, ECI2, ECPAS, ECSIT,
EDA, EDC4, EDEM1, EDEM3, EDF1, EDRF1, EEA1, EED, EEF1A1, EEF1AKMT2, EEF1AKMT4, EEF1AKMT4-ECE2, EEF1B2, EEF1D, EEF2, EEIG1, EEPD1, EFCAB11, EFCAB14, EFCAB6, EFCAB7, EFEMP2, EFHB, EFHC1, EFHD2,
EFL1, EFNA1, EFNA3, EFNB2, EFR3A, EFR3B, EFTUD2, EGFLAM, EGFR, EGLN2, EHBP1, EHBP1L1, EHD1, EHD2, EHMT1, EHMT2, EI24, EID2B, EIF1, EIF1AD, EIF1AX, EIF1B, EIF2A, EIF2AK1, EIF2AK2,
EIF2AK3, EIF2AK4, EIF2B1, EIF2B2, EIF2B4, EIF2B5, EIF2D, EIF2S1, EIF2S2, EIF2S3, EIF3A, EIF3D, EIF3H, EIF3I, EIF3K, EIF3L, EIF3M, EIF4A1, EIF4A3, EIF4E, EIF4E2, EIF4E3, EIF4ENIF1, EIF4G1, EIF4G2,
EIF4G3, EIF4H, EIF5, EIF5A, EIF5A2, EIF5B, EIF6, ELAC1, ELAC2, ELANE, ELAPOR2, ELF1, ELF2, ELF3, ELK1, ELK3, ELK4, ELL, ELL2, ELMO2, ELMOD1, ELOC, ELOVL1, ELOVL4, ELP2,
ELP5, EMC1, EMC10, EMC2, EMC3, EMC6, EMC8, EMD, EME1, EMG1, EML1, EML2, EML3, EML5, EML6, EMP2, EMP3, EMX1, EMX2, EN1, EN2, ENAH, ENAM, ENC1, ENDOD1,
ENDOG, ENGASE, ENHO, ENKD1, ENKUR, ENO2, ENO3, ENOPH1, ENOSF1, ENPP3, ENSA, ENTPD4, ENTPD5, ENTPD6, ENTPD7, ENTPD8, ENTREP2, ENY2, EP300, EP400, EP400P1, EPB41, EPB41L2, EPB41L3, EPB41L4B,
EPB42, EPC1, EPG5, EPHA1, EPHA2, EPHA4, EPHA6, EPHB2, EPHB3, EPHB4, EPHB6, EPHX1, EPHX2, EPHX3, EPM2A, EPM2AIP1, EPN1, EPOR, EPPK1, EPRS1, EPS15L1, EPS8, EPS8L1, ERAP2, ERBB3,
ERBIN, ERC1, ERC2, ERCC1, ERCC3, ERCC4, ERCC6L2, ERF, ERGIC1, ERGIC3, ERI1, ERI2, ERLEC1, ERLIN1, ERLIN2, ERMAP, ERMARD, ERN1, ERO1A, ERO1B, ERP27, ERP29, ERP44, ERRFI1, ESCO1,
ESCO2, ESR1, ESRP1, ESRP2, ESRRA, ESS2, ESYT2, ETAA1, ETF1, ETFA, ETFBKMT, ETS1, ETS2, ETV4, ETV5, ETV6, EVA1A, EVI5, EVI5L, EVPLL, EVX1, EXD2, EXD3, EXOC1, EXOC2,
EXOC4, EXOC5, EXOC7, EXOC8, EXOSC2, EXOSC3, EXOSC4, EXOSC5, EXOSC7, EXOSC9, EXT1, EXT2, EXTL3, EYA3, EZH1, EZH2, F11R, FA2H, FAABTP, FAAP24, FADD, FADS2, FAF1, FAF2, FAH,
FAHD1, FAHD2A, FAIM, FAM111A, FAM114A1, FAM117A, FAM117B, FAM120B, FAM131A, FAM131C, FAM133B, FAM135A, FAM13A, FAM13B, FAM149A, FAM149B1, FAM151B, FAM162A, FAM168B, FAM169A, FAM174A, FAM174B, FAM174C, FAM178B, FAM185A,
FAM187A, FAM193A, FAM193B, FAM199X, FAM204A, FAM216A, FAM217B, FAM219A, FAM220A, FAM222A, FAM222B, FAM227B, FAM228B, FAM234B, FAM241B, FAM32A, FAM3A, FAM3C, FAM47E, FAM53C, FAM76A, FAM76B, FAM78B, FAM81A, FAM86B1,
FAM89A, FAM89B, FAM91A1, FAN1, FANCA, FANCC, FANCE, FANCG, FANCI, FANCL, FANK1, FAR1, FARP2, FARS2, FARSA, FASN, FASTK, FASTKD5, FAT1, FBF1, FBH1, FBL, FBLN1, FBLN2, FBN2,
FBN3, FBP1, FBRS, FBXL12, FBXL13, FBXL14, FBXL18, FBXL19, FBXL20, FBXL4, FBXL5, FBXL6, FBXL7, FBXL8, FBXL9P, FBXO10, FBXO11, FBXO15, FBXO21, FBXO22, FBXO24, FBXO25, FBXO28, FBXO30, FBXO31,
FBXO32, FBXO34, FBXO38, FBXO41, FBXO42, FBXO46, FBXO5, FBXO6, FBXO8, FBXO9, FBXW11, FBXW7, FCHO1, FCHSD1, FCHSD2, FCRLB, FCSK, FDFT1, FDPS, FDXACB1, FDXR, FECH, FEM1A, FEM1B, FEM1C,
FEN1, FER, FERRY3, FES, FGD4, FGD6, FGF18, FGF20, FGF22, FGFR1, FGFR2, FGFR4, FH, FHIP1A, FHIP1B, FHIP2A, FHL2, FHL3, FHOD1, FIBP, FICD, FIGNL1, FIS1, FIZ1, FJX1,
FKBP14, FKBP15, FKBP1A, FKBP2, FKBP3, FKBP4, FKBP5, FKBP8, FKTN, FLAD1, FLNA, FLNB, FLOT1, FLVCR2, FLYWCH1, FLYWCH2, FMNL3, FN3K, FNBP1, FNBP1L, FNDC3A, FNIP1, FNTA, FNTB, FOS,
FOSB, FOSL1, FOSL2, FOXA3, FOXD1, FOXF1, FOXJ2, FOXJ3, FOXK1, FOXK2, FOXM1, FOXN2, FOXN3, FOXO1, FOXP1, FOXRED1, FOXRED2, FPR1, FRAT2, FREM3, FRG1, FRMD4B, FRMD5, FRMD8, FRRS1L,
FRS2, FRS3, FRYL, FSCN1, FSD1L, FSIP1, FST, FSTL1, FSTL3, FTH1, FTO, FTSJ1, FUBP1, FUCA1, FUCA2, FUS, FXYD6, FYTTD1, FZD3, FZD5, FZD7, FZD8, FZD9, FZR1, G2E3,
G3BP1, G3BP2, GAA, GAB2, GAB3, GABARAP, GABARAPL1, GABRB2, GABRB3, GABRE, GADD45A, GADD45B, GADD45GIP1, GAK, GAL, GAL3ST4, GALE, GALK2, GALNS, GALNT1, GALNT10, GALNT11, GALNT18, GALNT2, GALNT3,
GALNT4, GALNT6, GALNTL5, GALT, GAN, GANC, GAPVD1, GAR1, GAREM1, GAREM2, GARIN5A, GARNL3, GART, GAS2L1, GAS7, GATA4, GATAD2A, GATC, GATD1, GBA1, GBA2, GCAT, GCC1, GCC2, GCDH,
GCFC2, GCHFR, GCK, GCLM, GCNT1, GCSH, GDAP1, GDAP2, GDE1, GDF11, GDF5, GDF6, GDI2, GDNF, GDPD3, GDPGP1, GEM, GEMIN6, GEMIN7, GET4, GFER, GFI1B, GFM2, GFOD2, GFPT1,
GFRA2, GGA1, GGA3, GGACT, GGCX, GGH, GGNBP2, GGPS1, GID4, GID8, GIGYF2, GINM1, GINS2, GINS3, GINS4, GIPC1, GIPC2, GIT1, GIT2, GJB6, GJC1, GK5, GLB1, GLB1L2, GLCE,
GLDN, GLI3, GLI4, GLO1, GLRX2, GLRX3, GLRX5, GLT8D1, GLTP, GLUD1, GLUD2, GLYR1, GM2A, GMDS, GMEB1, GMEB2, GMFB, GMIP, GMPPB, GMPS, GNA11, GNA12, GNA13, GNA14, GNAI1,
GNAI2, GNAL, GNAQ, GNAS, GNB1L, GNB2, GNG5, GNG7, GNL3, GNPDA1, GNPNAT1, GNPTAB, GNPTG, GNS, GOLGA1, GOLGA2, GOLGA3, GOLGA4, GOLGA5, GOLGA6L2, GOLGA6L7, GOLGA7, GOLGA7B, GOLGA8A, GOLT1B,
GON4L, GON7, GOPC, GORASP2, GOSR2, GOT1, GOT2, GP6, GPAM, GPAT4, GPATCH2L, GPATCH8, GPBP1, GPC1, GPC2, GPC5, GPCPD1, GPD1L, GPD2, GPHN, GPI, GPKOW, GPN3, GPR108, GPR137,
GPR137C, GPR146, GPR155, GPR160, GPR176, GPR180, GPR21, GPR3, GPS1, GPSM3, GPT2, GPX1, GPX7, GRAMD1C, GRAP2, GRB2, GRHL1, GRHL3, GRIK4, GRIN1, GRINA, GRK2, GRK4, GRK5, GRM4,
GRM8, GRPEL1, GRSF1, GSE1, GSK3A, GSK3B, GSKIP, GSN, GSPT1, GSR, GSTA4, GSTK1, GSTO1, GSTP1, GSTZ1, GTF2A1, GTF2E2, GTF2H1, GTF2H3, GTF2H4, GTF2I, GTF3A, GTF3C1, GTF3C3, GTF3C4,
GTPBP1, GTPBP2, GTPBP3, GTPBP8, GUCD1, GUCY1A1, GUCY1B1, GUF1, GUK1, GULP1, GUSB, GVQW3, GXYLT1, GYG1, GYPA, GYPB, GYPE, GZF1, H2AC11, H2AC14, H2AC20, H2AC21, H2AC25, H2AZ1, H2AZ2,
H2BC11, H2BC14, H2BC15, H2BC18, H2BC21, H2BC26, H2BC5, H3-3A, H4C1, HAAO, HABP4, HACD3, HACE1, HACL1, HADHA, HADHB, HAND2, HAPSTR1, HAS3, HASPIN, HAT1, HAUS1, HAUS3, HAUS4, HAUS5,
HAUS6, HAUS8, HAVCR2, HAX1, HBD, HBP1, HCFC1R1, HCN3, HDAC1, HDAC11, HDAC2, HDAC4, HDAC5, HDAC6, HDAC8, HDAC9, HDDC2, HDGF, HDGFL3, HDHD2, HDIP1, HDLBP, HEATR3, HEATR5A, HEBP2,
HECTD4, HECW2, HEG1, HELLS, HEMGN, HENMT1, HERC1, HERC2, HERC4, HERC5, HERPUD1, HERPUD2, HES1, HES4, HES6, HESX1, HEXA, HEXB, HEXD, HEXIM1, HEXIM2, HEY1, HEY2, HGH1, HGS,
HGSNAT, HIBADH, HID1, HIF1A, HIF1AN, HIF3A, HIKESHI, HILPDA, HINFP, HINT1, HINT3, HIP1, HIPK1, HIPK3, HIRA, HIRIP3, HIVEP1, HIVEP3, HK1, HK2, HLA-DMA, HLA-F, HLCS, HLF, HLTF,
HLX, HM13, HMBOX1, HMBS, HMCES, HMG20A, HMG20B, HMGA1, HMGB1, HMGCR, HMGCS1, HMGN1, HMGN3, HMGXB3, HMOX2, HMX1, HMX3, HNF4G, HNRNPA0, HNRNPA1, HNRNPA2B1, HNRNPA3, HNRNPAB, HNRNPD, HNRNPDL,
HNRNPF, HNRNPL, HNRNPLL, HNRNPM, HNRNPR, HNRNPU, HNRNPUL1, HNRNPUL2, HNRNPUL2-BSCL2, HOMER1, HOMER3, HOOK2, HOOK3, HOXA1, HOXA10, HOXA4, HOXB3, HOXB4, HOXC13, HOXD1, HOXD11, HOXD13, HOXD3, HOXD8, HPCAL1,
HPCAL4, HPF1, HPN, HPS1, HPS4, HPS5, HRAS, HROB, HS1BP3, HS2ST1, HS3ST3A1, HS3ST3B1, HS6ST1, HS6ST3, HSBP1, HSBP1L1, HSD11B1L, HSD17B10, HSD17B12, HSD17B6, HSDL1, HSDL2, HSF1, HSF2BP, HSP90AA1,
HSP90AB1, HSP90B1, HSPA12A, HSPA14, HSPA1A, HSPA1B, HSPA4, HSPA4L, HSPA5, HSPA6, HSPA8, HSPB1, HSPB6, HSPB9, HSPBP1, HSPD1, HSPE1, HSPE1-MOB4, HSPG2, HTD2, HTR5A, HTR7, HTRA2, HTRA3, HUS1,
HUWE1, HYAL2, HYAL3, HYKK, HYOU1, IARS1, IARS2, IBA57, IBTK, ICAM2, ICAM3, ID1, ID2, IDH1, IDH2, IDH3A, IDH3G, IDI1, IDS, IER2, IER5, IER5L, IFFO2, IFIT5, IFNAR1,
IFNAR2, IFNLR1, IFRD1, IFRD2, IFT122, IFT140, IFT172, IFT20, IFT25, IFT27, IFT38, IFT52, IFT56, IGDCC3, IGFBP2, IGFBP3, IGFBP7, IGFBPL1, IGFLR1, IGHMBP2, IGSF3, IGSF8, IGSF9, IGSF9B, IKBIP,
IKBKG, IKZF1, IKZF2, IKZF3, IKZF5, IL10RA, IL13RA1, IL15RA, IL17D, IL17RA, IL17RB, IL1R1, IL1RAP, IL20RA, IL23A, IL2RB, IL40, IL4I1, IL5, ILDR2, ILF2, ILF3, ILK, ILKAP, IMMP2L,
IMMT, IMPA1, IMPA2, IMPACT, IMPDH1, IMPDH2, INAFM1, INAVA, INCENP, INF2, ING1, ING2, ING3, ING5, INHA, INKA2, INO80B, INO80B-WBP1, INO80C, INO80E, INPP4A, INPP5A, INPP5B, INPP5F, INPP5K,
INSIG1, INSIG2, INSM2, INSR, INSYN2A, INTS10, INTS11, INTS14, INTS15, INTS3, INTS4, INTS5, INTS6, INTS7, INTS9, INVS, IP6K1, IP6K2, IPO11, IPO13, IPO5, IPO7, IPO9, IPPK, IQANK1,
IQCB1, IQCC, IQCH, IQCK, IQCN, IQGAP1, IQSEC1, IQSEC2, IQUB, IRAG1, IRAK4, IRF1, IRF2, IRF2BP2, IRF2BPL, IRF3, IRF6, IRGQ, IRS2, IRX3, IRX5, IRX6, ISCA1, ISG15, ISG20,
ISLR2, ISM2, ISOC1, IST1, ISY1, ISYNA1, ITFG2, ITGA2, ITGA2B, ITGA3, ITGA5, ITGA7, ITGAE, ITGB1, ITGB1BP1, ITGB2, ITGB3BP, ITGB4, ITGB5, ITK, ITM2B, ITM2C, ITPA, ITPK1, ITPR2,
ITPRID1, ITPRID2, ITSN1, IVD, IZUMO4, JADE1, JAG1, JAK1, JAKMIP1, JARID2, JDP2, JMJD6, JMJD8, JMY, JOSD1, JOSD2, JPH1, JPT1, JPT2, JRKL, JSRP1, JTB, JUN, JUNB, JUND,
JUP, KANK1, KANK2, KANK3, KANSL1, KANSL1L, KANSL3, KANTR, KARS1, KAT14, KAT2A, KAT5, KAT6A, KAT6B, KAT7, KAT8, KATNB1, KATNIP, KAZALD1, KAZN, KBTBD11, KBTBD2, KBTBD3, KBTBD4, KBTBD6,
KBTBD7, KBTBD8, KCMF1, KCNH1, KCNH2, KCNH3, KCNH5, KCNIP2, KCNIP3, KCNJ11, KCNJ2, KCNJ6, KCNK1, KCNK2, KCNK3, KCNK5, KCNN2, KCNQ4, KCNT1, KCTD10, KCTD11, KCTD13, KCTD16, KCTD18, KCTD21,
KCTD3, KCTD5, KCTD6, KCTD9, KDELR1, KDF1, KDM1A, KDM1B, KDM2A, KDM2B, KDM3A, KDM3B, KDM4B, KDM5C, KDM7A, KDM8, KDSR, KHDRBS1, KHK, KHNYN, KHSRP, KIAA0319, KIAA0319L, KIAA0513, KIAA1143,
KIAA1328, KIAA1586, KIAA1614, KIF13A, KIF13B, KIF15, KIF18A, KIF18B, KIF1B, KIF20A, KIF21A, KIF21B, KIF22, KIF27, KIF2A, KIF2C, KIF3B, KIF4A, KIF9, KIFBP, KIFC3, KIN, KIRREL2, KIT, KIZ,
KLC3, KLC4, KLF1, KLF10, KLF11, KLF15, KLF16, KLF2, KLF3, KLF4, KLF6, KLHDC10, KLHDC2, KLHDC3, KLHDC4, KLHDC8B, KLHDC9, KLHL11, KLHL12, KLHL18, KLHL20, KLHL21, KLHL23, KLHL25, KLHL26,
KLHL27, KLHL28, KLHL4, KLHL5, KLHL7, KLHL8, KLK10, KLK6, KLKB1, KMT2A, KMT2B, KMT2C, KMT2D, KMT5A, KMT5B, KMT5C, KNOP1, KNTC1, KPNA1, KPNA2, KPNA4, KPNB1, KRABD5, KRAS, KREMEN1,
KRI1, KRT18, KRT19, KRT7, KRT8, KRT80, KRTAP2-3, KRTAP2-4, KRTAP3-1, KRTCAP3, KTN1, KXD1, KYAT1, L2HGDH, L3MBTL2, LACTB, LAD1, LAMA3, LAMA5, LAMB1, LAMC2, LAMP1, LAMP3, LAMTOR1, LAMTOR2,
LAMTOR3, LANCL2, LARGE1, LARGE2, LARP1, LARP4, LARP4B, LARP6, LARP7, LARS2, LASP1, LBHD1, LBR, LCMT1, LCORL, LDAF1, LDB1, LDHD, LDLRAP1, LEF1, LEMD1, LEMD2, LEMD3, LENG1, LENG8,
LEO1, LEPR, LEPROTL1, LETM1, LFNG, LGALSL, LGMN, LGR5, LHCGR, LHPP, LHX4, LHX6, LIAT1, LIG1, LIG3, LIMA1, LIMK1, LIMK2, LIN37, LIN54, LIN7C, LIN9, LINS1, LIPA, LIPE,
LIPT2, LITAF, LLGL1, LLGL2, LMAN1, LMAN1L, LMAN2L, LMBR1, LMBRD2, LMCD1, LMF1, LMLN, LMNA, LMNB1, LMO2, LMO4, LMO7, LMTK3, LNP1, LNPEP, LOC730098, LONP1, LONRF1, LOXL2, LPAR1,
LPCAT3, LPCAT4, LPIN2, LPXN, LRATD2, LRCH1, LRCH4, LRIG1, LRIG2, LRMDA, LRP2BP, LRP3, LRP4, LRP6, LRP8, LRRC1, LRRC10B, LRRC14, LRRC17, LRRC2, LRRC23, LRRC27, LRRC28, LRRC40, LRRC42,
LRRC45, LRRC4C, LRRC56, LRRC59, LRRC75B, LRRC8A, LRRC8C, LRRC8D, LRRC8E, LRRFIP2, LRSAM1, LRTOMT, LRWD1, LSM1, LSM10, LSM11, LSM14A, LSM14B, LSM2, LSM3, LSM4, LSM5, LSM8, LSR, LSS,
LTAP1, LTBP2, LTBP3, LTBP4, LTN1, LTV1, LUC7L, LUC7L3, LUZP1, LUZP2, LY6K, LYL1, LYNX1, LYPD3, LYPD5, LYPD6, LYPD6B, LYPLA1, LYRM4, LYRM7, LYRM9, LYSET, LYSMD1, LYSMD3, LYSMD4,
LZTR1, LZTS3, MACF1, MACIR, MACROD1, MACROH2A1, MAD1L1, MAD2L1, MAD2L1BP, MAD2L2, MADD, MAEA, MAF1, MAFA, MAFF, MAFG, MAFK, MAGI1, MAGI2, MAGI3, MAGIX, MAGOH, MAK, MAK16, MALL,
MALT1, MAML1, MAML3, MAN1A2, MAN2A1, MAN2B1, MAN2B2, MANF, MAP1LC3B, MAP1S, MAP2, MAP2K2, MAP2K3, MAP2K7, MAP3K10, MAP3K12, MAP3K14, MAP3K2, MAP3K21, MAP3K6, MAP4, MAP4K1, MAP4K2, MAP4K5, MAP7,
MAP7D1, MAPK1, MAPK10, MAPK12, MAPK14, MAPK15, MAPK1IP1L, MAPK3, MAPK6, MAPK7, MAPK8, MAPK8IP3, MAPK9, MAPKAP1, MAPKAPK2, MAPKAPK3, MAPKAPK5, MAPKBP1, MAPRE2, MAPT, MARCHF10, MARCHF2, MARCHF3, MARCHF4, MARCHF5,
MARCHF7, MARCKSL1, MARF1, MARK1, MARK2, MARK4, MARS1, MARS2, MARVELD2, MASP2, MAST2, MAST3, MAST4, MASTL, MAT2A, MAT2B, MATR3, MAU2, MAZ, MBD1, MBD2, MBD3, MBD3L1, MBD4, MBD5,
MBD6, MBNL1, MBNL3, MBOAT7, MBTD1, MBTPS1, MC5R, MCAT, MCL1, MCM10, MCM4, MCM5, MCM6, MCM7, MCMBP, MCOLN1, MCOLN3, MCRIP2, MCU, MDFIC, MDGA1, MDH1, MDK, MDM2, MDM4,
ME2, MEA1, MEAF6, MEAK7, MECOM, MECR, MED1, MED10, MED12, MED12L, MED13, MED13L, MED15, MED17, MED19, MED21, MED23, MED24, MED26, MED27, MED28, MED29, MED30, MED31, MED7,
MEDAG, MEF2A, MEF2B, MEF2D, MEGF6, MEGF8, MEGF9, MELK, MEMO1, MEN1, MEPCE, MERTK, MESD, MESP1, MEST, MET, METAP1, METAP1D, METAP2, METRNL, METTL13, METTL15, METTL21A, METTL22, METTL23,
METTL24, METTL26, METTL2B, METTL8, METTL9, MEX3A, MEX3B, MEX3C, MFAP1, MFAP3L, MFF, MFHAS1, MFN2, MFSD1, MFSD11, MFSD12, MFSD2A, MFSD8, MGAT1, MGAT4B, MGAT5B, MGMT, MGRN1, MIA2, MIA3,
MICAL2, MICALL1, MICALL2, MICB, MICOS13, MICU1, MIDEAS, MIDN, MIEN1, MIER1, MIER2, MIER3, MIF4GD, MIGA1, MIGA2, MIIP, MIMS1, MIMS2, MINDY1, MINDY2, MINK1, MINPP1, MIOS, MIPOL1, MIS12,
MITD1, MITF, MIX23, MKI67, MKKS, MKLN1, MKNK1, MKNK2, MKRN2, MKS1, MKX, MLEC, MLF2, MLH1, MLH3, MLLT1, MLLT10, MLST8, MLX, MLXIP, MLXIPL, MLYCD, MMD, MME, MMP15,
MMP16, MMP19, MMP23B, MMP7, MMRN2, MMS19, MND1, MNS1, MNT, MNX1, MOAP1, MOB1A, MOB1B, MOB3A, MOB4, MOBP, MOK, MON1B, MORC3, MORF4L1, MORN1, MORN2, MORN4, MOSPD1, MOV10L1,
MPC2, MPDZ, MPHOSPH6, MPHOSPH9, MPI, MPLKIP, MPND, MPPE1, MPRIP, MPV17L2, MPZL2, MRAP2, MRAS, MRE11, MRFAP1, MRFAP1L1, MRGBP, MRM1, MRM2, MROH1, MROH6, MROH8, MRPL11, MRPL13, MRPL15,
MRPL17, MRPL19, MRPL2, MRPL20, MRPL21, MRPL24, MRPL27, MRPL30, MRPL32, MRPL34, MRPL37, MRPL38, MRPL39, MRPL40, MRPL41, MRPL42, MRPL44, MRPL45, MRPL48, MRPL51, MRPL52, MRPL54, MRPL55, MRPL9, MRPS10,
MRPS12, MRPS14, MRPS15, MRPS17, MRPS18B, MRPS2, MRPS22, MRPS23, MRPS25, MRPS27, MRPS33, MRPS34, MRPS6, MRPS7, MRTFA, MRTFB, MRTO4, MSANTD2, MSH2, MSH3, MSH5, MSH6, MSI1, MSI2, MSL1,
MSN, MSRB1, MSRB3, MST1, MST1R, MSTO1, MSX1, MSX2, MT-CO1, MT-CYB, MT-ND1, MT-ND3, MT-ND4, MT-ND4L, MT-ND5, MT1X, MT2A, MTA2, MTA3, MTAP, MTARC1, MTARC2, MTBP, MTCH1, MTCH2,
MTCL1, MTCP1, MTERF2, MTERF3, MTF1, MTF2, MTFMT, MTFR1, MTFR1L, MTFR2, MTG1, MTHFD1L, MTHFD2, MTHFD2L, MTHFR, MTHFS, MTHFSD, MTM1, MTMR10, MTMR12, MTMR14, MTMR2, MTMR3, MTMR4, MTMR7,
MTMR9, MTO1, MTOR, MTPN, MTRF1L, MTRFR, MTSS2, MTURN, MTUS2, MTX1, MTX3, MUL1, MVB12A, MVB12B, MVD, MXD1, MXD4, MXI1, MXRA8, MYADM, MYB, MYBBP1A, MYBL1, MYBL2, MYC
